Gene list: MMP9
Species: Homo sapiens
Database: Harmonizome dataset Pathway Commons Protein-Protein Interactions
Description: matrix metallopeptidase 9. Proteins of the matrix metalloproteinase (MMP) family are involved in the breakdown of extracellular matrix in normal physiological processes, such as embryonic development, reproduction, and tissue remodeling, as well as in disease processes, such as arthritis and metastasis. Most MMP's are secreted as inactive proproteins which are activated when cleaved by extracellular proteinases. The enzyme encoded by this gene degrades type IV and V collagens. Studies in rhesus monkeys suggest that the enzyme is involved in IL-8-induced mobilization of hematopoietic progenitor cells from bone marrow, and murine studies suggest a role in tumor-associated tissue remodeling. [provided by RefSeq, Jul 2008] (NCBI Entrez Gene Database, 4318)
Link: http://www.ncbi.nlm.nih.gov/gene/4318
Set type: interacting protein
Association: protein-protein associations from low-throughput or high-throughput protein-protein interaction data
Measurement: association by data aggregation

Genes (69):
- ACAN (aggrecan)
- AREG (amphiregulin)
- BTC (betacellulin)
- CD44 (CD44 molecule (IN blood group))
- CDH1 (cadherin 1)
- CDH3 (cadherin 3)
- COL14A1 (collagen type XIV alpha 1 chain)
- COL15A1 (collagen type XV alpha 1 chain)
- COL16A1 (collagen type XVI alpha 1 chain)
- COL18A1 (collagen type XVIII alpha 1 chain)
- COL1A1 (collagen type I alpha 1 chain)
- COL1A2 (collagen type I alpha 2 chain)
- COL4A1 (collagen type IV alpha 1 chain)
- COL4A2 (collagen type IV alpha 2 chain)
- COL4A3 (collagen type IV alpha 3 chain)
- COL4A4 (collagen type IV alpha 4 chain)
- COL4A5 (collagen type IV alpha 5 chain)
- COL4A6 (collagen type IV alpha 6 chain)
- CTRB1 (chymotrypsinogen B1)
- CTSG (cathepsin G)
- CXCL1 (C-X-C motif chemokine ligand 1)
- CXCL5 (C-X-C motif chemokine ligand 5)
- CXCL6 (C-X-C motif chemokine ligand 6)
- EFNB1 (ephrin B1)
- EFNB2 (ephrin B2)
- EFNB3 (ephrin B3)
- ELN (elastin)
- EPHB1 (EPH receptor B1)
- EPHB2 (EPH receptor B2)
- EPHB3 (EPH receptor B3)
- EPHB4 (EPH receptor B4)
- EPHB6 (EPH receptor B6)
- FN1 (fibronectin 1)
- HAPLN1 (hyaluronan and proteoglycan link protein 1)
- HBEGF (heparin binding EGF like growth factor)
- ITGA5 (integrin subunit alpha 5)
- ITGB1 (integrin subunit beta 1)
- KISS1 (KiSS-1 metastasis suppressor)
- KITLG (KIT ligand)
- KLK2 (kallikrein related peptidase 2)
- LCN2 (lipocalin 2)
- LRP1 (LDL receptor related protein 1)
- MEP1A (meprin A subunit alpha)
- MEP1B (meprin A subunit beta)
- MMP1 (matrix metallopeptidase 1)
- MMP10 (matrix metallopeptidase 10)
- MMP13 (matrix metallopeptidase 13)
- MMP2 (matrix metallopeptidase 2)
- MMP26 (matrix metallopeptidase 26)
- MMP3 (matrix metallopeptidase 3)
- MMP7 (matrix metallopeptidase 7)
- NID1 (nidogen 1)
- PLG (plasminogen)
- PRSS1 (serine protease 1)
- PRSS2 (serine protease 2)
- PZP (PZP alpha-2-macroglobulin like)
- RECK (reversion inducing cysteine rich protein with kazal motifs)
- SCUBE3 (signal peptide, CUB domain and EGF like domain containing 3)
- SDC1 (syndecan 1)
- SDC4 (syndecan 4)
- SRC (SRC proto-oncogene, non-receptor tyrosine kinase)
- SRGN (serglycin)
- TFPI (tissue factor pathway inhibitor)
- TGFB1 (transforming growth factor beta 1)
- THBS1 (thrombospondin 1)
- THBS2 (thrombospondin 2)
- TIMP1 (TIMP metallopeptidase inhibitor 1)
- TIMP3 (TIMP metallopeptidase inhibitor 3)
- VCAN (versican)
